Organism: Escherichia coli K-12
Source: Gene Ontology annotations
Aspect: molecular function
Evidence codes: EXP inferred from experiment; IDA direct assay; IEA electronic annotation

Genes annotated directly (1):
- rhaB: enables, EXP PMID:14264882; IDA PMID:16674975; IEA

GO term: rhamnulokinase activity
Catalysis of the reaction: ATP + L-rhamnulose = ADP + L-rhamnulose 1-phosphate.
Identifier: GO:0008993
Parent terms: is a phosphotransferase activity, alcohol group as acceptor; is a carbohydrate kinase activity
